Gene set: alzheimer disease; ataxia; diabetes mellitus, type 2; disease; obesity; parkinson disease
Species: Homo sapiens
Database: Harmonizome dataset GAD Gene-Disease Associations
Description: disease cluster belonging to disease group neurological (Genetic Association Database)
Set type: disease
Association: gene-disease associations curated from genetic association studies
Measurement: genetic association by data aggregation from genome-wide association and other genetic association studies

Genes (31):
MT-ATP6, MT-ATP8, MT-CO1, MT-CO2, MT-CO3, MT-CYB, MT-ND1, MT-ND2, MT-ND3, MT-ND4, MT-ND4L, MT-ND5, MT-ND6, MT-TA, MT-TC, MT-TF, MT-TG, MT-TH, MT-TK, MT-TL1, MT-TM, MT-TN, MT-TP, MT-TQ, MT-TR,
MT-TS1, MT-TS2, MT-TV, MT-TW, MT-TY, NR4A2
